# Pulmonary tuberculosis

Organism: Homo sapiens
Source: miEAA, MNDR precursor

microRNAs (525):
hsa-mir-516b-1, hsa-mir-324, hsa-mir-513c, hsa-mir-376a-1, hsa-mir-646, hsa-mir-135b, hsa-mir-1231, hsa-mir-630, hsa-mir-222, hsa-mir-1302-3, hsa-mir-7-3, hsa-mir-129-2, hsa-mir-187, hsa-mir-320d-1, hsa-mir-526a-2, hsa-mir-196a-2, hsa-mir-431, hsa-mir-1273c, hsa-mir-1305, hsa-mir-101-2, hsa-mir-454, hsa-mir-197, hsa-mir-513a-1, hsa-mir-302d, hsa-mir-30c-2,
hsa-mir-144, hsa-mir-29c, hsa-mir-515-2, hsa-mir-577, hsa-mir-194-2, hsa-mir-519a-2, hsa-mir-216b, hsa-mir-629, hsa-mir-509-2, hsa-mir-100, hsa-mir-647, hsa-mir-1260a, hsa-mir-873, hsa-mir-572, hsa-mir-652, hsa-mir-137, hsa-mir-128-1, hsa-mir-24-1, hsa-mir-130a, hsa-mir-550a-2, hsa-mir-569, hsa-mir-1303, hsa-mir-663a, hsa-mir-125b-2, hsa-mir-338,
hsa-mir-2861, hsa-mir-570, hsa-mir-134, hsa-mir-127, hsa-mir-320c-1, hsa-mir-365b, hsa-mir-147b, hsa-mir-671, hsa-mir-520h, hsa-mir-1302-2, hsa-mir-938, hsa-mir-148a, hsa-mir-519d, hsa-mir-550b-1, hsa-mir-24-2, hsa-mir-922, hsa-mir-1286, hsa-mir-20a, hsa-mir-933, hsa-mir-494, hsa-mir-362, hsa-mir-1322, hsa-mir-16-2, hsa-mir-26b, hsa-mir-523,
hsa-mir-34a, hsa-mir-638, hsa-mir-1297, hsa-mir-26a-2, hsa-mir-1302-6, hsa-mir-214, hsa-mir-3196, hsa-mir-514a-3, hsa-mir-1275, hsa-mir-16-1, hsa-mir-31, hsa-mir-142, hsa-mir-1-1, hsa-mir-1302-1, hsa-mir-487a, hsa-mir-520c, hsa-mir-548d-2, hsa-mir-519b, hsa-mir-221, hsa-mir-339, hsa-mir-616, hsa-mir-320a, hsa-mir-195, hsa-mir-508, hsa-mir-198,
hsa-mir-139, hsa-mir-452, hsa-mir-29a, hsa-mir-153-1, hsa-mir-18a, hsa-mir-518c, hsa-mir-296, hsa-mir-302f, hsa-mir-595, hsa-mir-101-1, hsa-mir-372, hsa-mir-375, hsa-mir-205, hsa-mir-487b, hsa-mir-146b, hsa-mir-7-1, hsa-mir-1285-1, hsa-mir-181a-1, hsa-mir-99a, hsa-mir-126, hsa-mir-1469, hsa-mir-125a, hsa-mir-885, hsa-mir-503, hsa-mir-129-1,
hsa-mir-1285-2, hsa-mir-1183, hsa-mir-181b-2, hsa-mir-489, hsa-mir-28, hsa-mir-744, hsa-mir-493, hsa-mir-486-1, hsa-mir-519e, hsa-mir-4257, hsa-mir-583, hsa-mir-138-1, hsa-mir-128-2, hsa-let-7c, hsa-mir-183, hsa-mir-596, hsa-mir-376b, hsa-mir-548a-1, hsa-mir-498, hsa-mir-93, hsa-mir-455, hsa-mir-26a-1, hsa-mir-223, hsa-mir-224, hsa-mir-154,
hsa-mir-200a, hsa-mir-105-1, hsa-mir-181a-2, hsa-mir-124-3, hsa-mir-711, hsa-mir-488, hsa-mir-103b-2, hsa-mir-208a, hsa-mir-199a-2, hsa-mir-610, hsa-mir-601, hsa-mir-30d, hsa-mir-9-1, hsa-mir-632, hsa-mir-423, hsa-mir-18b, hsa-mir-208b, hsa-mir-516a-2, hsa-mir-191, hsa-mir-410, hsa-mir-550a-3, hsa-mir-302c, hsa-mir-760, hsa-mir-1233-2, hsa-mir-133a-1,
hsa-mir-500a, hsa-mir-378a, hsa-mir-216a, hsa-mir-19b-2, hsa-mir-1246, hsa-mir-103b-1, hsa-mir-1302-7, hsa-mir-590, hsa-mir-9-2, hsa-mir-3179-1, hsa-mir-500b, hsa-mir-148b, hsa-mir-491, hsa-mir-514a-2, hsa-mir-449a, hsa-mir-1181, hsa-mir-379, hsa-mir-320b-1, hsa-mir-378h, hsa-mir-337, hsa-mir-450a-1, hsa-mir-675, hsa-mir-106a, hsa-mir-378b, hsa-mir-1229,
hsa-mir-490, hsa-mir-525, hsa-mir-369, hsa-mir-7-2, hsa-mir-605, hsa-let-7d, hsa-mir-27a, hsa-mir-758, hsa-mir-485, hsa-mir-297, hsa-mir-124-1, hsa-mir-499a, hsa-mir-501, hsa-mir-512-1, hsa-mir-1293, hsa-mir-636, hsa-mir-517a, hsa-mir-320e, hsa-mir-532, hsa-mir-509-1, hsa-mir-22, hsa-mir-33a, hsa-mir-548a-2, hsa-mir-409, hsa-mir-1323,
hsa-mir-708, hsa-mir-614, hsa-mir-103a-1, hsa-mir-150, hsa-let-7i, hsa-mir-2355, hsa-mir-542, hsa-mir-342, hsa-mir-657, hsa-mir-188, hsa-mir-151a, hsa-mir-520d, hsa-mir-17, hsa-mir-346, hsa-mir-320c-2, hsa-mir-211, hsa-mir-1179, hsa-mir-210, hsa-mir-450b, hsa-mir-526a-1, hsa-mir-3148, hsa-mir-23b, hsa-let-7f-1, hsa-mir-326, hsa-mir-642b,
hsa-mir-320d-2, hsa-mir-19b-1, hsa-mir-1245a, hsa-mir-182, hsa-mir-941-3, hsa-mir-628, hsa-mir-602, hsa-mir-1827, hsa-mir-1228, hsa-mir-19a, hsa-mir-621, hsa-mir-539, hsa-mir-599, hsa-mir-512-2, hsa-mir-765, hsa-mir-3940, hsa-mir-192, hsa-mir-513a-2, hsa-mir-507, hsa-mir-374b, hsa-mir-381, hsa-mir-1249, hsa-mir-212, hsa-mir-527, hsa-mir-521-2,
hsa-mir-125b-1, hsa-mir-1224, hsa-mir-377, hsa-mir-328, hsa-mir-196b, hsa-mir-143, hsa-mir-411, hsa-mir-378e, hsa-mir-450a-2, hsa-mir-217, hsa-mir-378c, hsa-mir-378f, hsa-mir-345, hsa-mir-1227, hsa-mir-193a, hsa-mir-92a-2, hsa-mir-575, hsa-mir-584, hsa-mir-30a, hsa-let-7a-3, hsa-mir-135a-2, hsa-mir-518f, hsa-mir-335, hsa-mir-3130-2, hsa-mir-10b,
hsa-mir-194-1, hsa-mir-140, hsa-mir-598, hsa-mir-1290, hsa-mir-371a, hsa-mir-513b, hsa-mir-181c, hsa-mir-373, hsa-mir-571, hsa-mir-301b, hsa-mir-218-2, hsa-mir-661, hsa-mir-484, hsa-mir-1207, hsa-mir-323a, hsa-mir-103a-2, hsa-mir-544b, hsa-mir-1202, hsa-mir-433, hsa-mir-181d, hsa-mir-33b, hsa-mir-942, hsa-mir-190a, hsa-let-7b, hsa-mir-1234,
hsa-mir-155, hsa-mir-4306, hsa-mir-1245b, hsa-mir-524, hsa-mir-593, hsa-mir-30c-1, hsa-mir-367, hsa-mir-34c, hsa-mir-519a-1, hsa-mir-574, hsa-mir-564, hsa-mir-2110, hsa-mir-422a, hsa-mir-184, hsa-mir-425, hsa-mir-1258, hsa-mir-519c, hsa-mir-520g, hsa-mir-1-2, hsa-mir-552, hsa-mir-138-2, hsa-mir-1296, hsa-mir-10a, hsa-mir-449c, hsa-let-7g,
hsa-mir-557, hsa-mir-1471, hsa-mir-152, hsa-mir-591, hsa-mir-1271, hsa-mir-29b-2, hsa-let-7f-2, hsa-mir-145, hsa-mir-20b, hsa-mir-1299, hsa-mir-378i, hsa-mir-181b-1, hsa-mir-30e, hsa-mir-655, hsa-mir-520b, hsa-mir-608, hsa-mir-99b, hsa-mir-633, hsa-mir-340, hsa-mir-658, hsa-mir-603, hsa-mir-550b-2, hsa-mir-3179-2, hsa-mir-514a-1, hsa-mir-429,
hsa-mir-124-2, hsa-mir-1233-1, hsa-mir-370, hsa-mir-502, hsa-mir-300, hsa-mir-520a, hsa-mir-544a, hsa-mir-551a, hsa-mir-149, hsa-mir-301a, hsa-mir-376c, hsa-mir-516a-1, hsa-mir-517c, hsa-mir-32, hsa-mir-196a-1, hsa-mir-506, hsa-mir-520f, hsa-mir-23a, hsa-mir-376a-2, hsa-mir-151b, hsa-mir-518e, hsa-mir-363, hsa-mir-3130-1, hsa-mir-361, hsa-mir-640,
hsa-mir-9-3, hsa-mir-298, hsa-mir-323b, hsa-mir-34b, hsa-mir-302e, hsa-mir-518a-2, hsa-mir-153-2, hsa-mir-106b, hsa-mir-25, hsa-mir-432, hsa-mir-1266, hsa-mir-92a-1, hsa-mir-130b, hsa-mir-505, hsa-mir-663b, hsa-mir-384, hsa-mir-642a, hsa-mir-1915, hsa-mir-1909, hsa-mir-92b, hsa-mir-451a, hsa-mir-383, hsa-mir-186, hsa-mir-451b, hsa-mir-592,
hsa-mir-302b, hsa-mir-15b, hsa-mir-424, hsa-mir-509-3, hsa-mir-199b, hsa-mir-215, hsa-mir-622, hsa-mir-767, hsa-mir-329-1, hsa-mir-718, hsa-mir-499b, hsa-mir-1301, hsa-mir-3163, hsa-mir-3186, hsa-mir-421, hsa-mir-520e, hsa-mir-136, hsa-mir-548c, hsa-mir-202, hsa-mir-218-1, hsa-mir-107, hsa-mir-510, hsa-mir-193b, hsa-mir-378g, hsa-mir-30b,
hsa-mir-941-4, hsa-mir-320b-2, hsa-mir-492, hsa-mir-659, hsa-mir-299, hsa-mir-98, hsa-mir-567, hsa-mir-329-2, hsa-mir-624, hsa-mir-3179-3, hsa-mir-1302-5, hsa-mir-518b, hsa-mir-495, hsa-mir-141, hsa-let-7a-1, hsa-mir-483, hsa-mir-1302-8, hsa-mir-660, hsa-mir-448, hsa-let-7a-2, hsa-mir-105-2, hsa-mir-29b-1, hsa-mir-122, hsa-mir-204, hsa-mir-548a-3,
hsa-mir-378d-1, hsa-mir-132, hsa-mir-27b, hsa-mir-650, hsa-mir-504, hsa-mir-200b, hsa-mir-526b, hsa-mir-944, hsa-mir-95, hsa-mir-522, hsa-mir-190b, hsa-mir-135a-1, hsa-mir-637, hsa-mir-325, hsa-mir-96, hsa-mir-625, hsa-mir-1302-4, hsa-mir-550a-1, hsa-mir-521-1, hsa-mir-648, hsa-mir-615, hsa-mir-668, hsa-mir-330, hsa-mir-133a-2, hsa-mir-1256,
hsa-mir-146a, hsa-mir-199a-1, hsa-mir-331, hsa-mir-766, hsa-mir-449b, hsa-mir-3151, hsa-mir-617, hsa-mir-21, hsa-mir-548d-1, hsa-mir-516b-2, hsa-mir-515-1, hsa-mir-185, hsa-mir-365a, hsa-mir-941-1, hsa-mir-374a, hsa-mir-382, hsa-mir-15a, hsa-mir-561, hsa-mir-200c, hsa-mir-874, hsa-mir-518a-1, hsa-let-7e, hsa-mir-497, hsa-mir-378d-2, hsa-mir-612
